Organism: Sus scrofa
Source: Gene Ontology annotations
Aspect: biological process
Evidence codes: IMP mutant phenotype

Genes annotated directly (1):
- BDKRB2 (bradykinin receptor B2): involved in, IMP (occurs in urinary bladder neck smooth muscle) PMID:23846981

GO term: regulation of neuromuscular synaptic transmission
Any process that modulates the frequency, rate or extent of neuromuscular synaptic transmission.
Identifier: GO:1900073
Parent terms: is a modulation of chemical synaptic transmission
Regulates: regulates neuromuscular synaptic transmission
